PMC7997185 F1
Homo sapiens, Enrichr library PFOCR Pathways 2023

Study: PMC7997185
Set type: genes read from a pathway figure of a published paper
Resource: https://pfocr.wikipathways.org/

Genes (15):
- ATM (ATM serine/threonine kinase)
- ATR (ATR checkpoint kinase)
- ATRIP (ATR interacting protein)
- CDC25A (cell division cycle 25A)
- CDK1 (cyclin dependent kinase 1)
- FANCA (FA complementation group A)
- MRE11 (MRE11 double strand break repair nuclease)
- MSH6 (mutS homolog 6)
- NEK1 (NIMA related kinase 1)
- NEK2 (NIMA related kinase 2)
- NPM1 (nucleophosmin 1)
- PPL (periplakin)
- SSB (small RNA binding exonuclease protection factor La)
- TLK1 (tousled like kinase 1)
- VHL (von Hippel-Lindau tumor suppressor)
